Disease: agnathia-otocephaly complex
Species: Mus musculus
Database: Alliance of Genome Resources disease annotations
Description: A physical disorder characterized by mandibular hypoplasia or agnathia, ventromedial auricular malposition (melotia) and/or auricular fusion (synotia), and microstomia with oroglossal hypoplasia or aglossia. Holoprosencephaly is the most commonly identified association, but skeletal, genitourinary and cardiovascular anomalies and situs inversus have been reported.
Identifier: DOID:0060341
Synonyms: agnathia-holoprosencephaly; agnathia-holoprosencephaly-situs inversus syndrome; AGOTC; dysgnathia complex; dysgnathia complex, agnathia-holoprosencephaly; otocephaly
Parent terms: is a physical disorder; is a holoprosencephaly; is a Jaw Abnormalities
Evidence codes: IEA electronic annotation; TAS traceable author statement

Associated genes (3):
- Foxh1 (forkhead box H1): implicated, TAS (Foxh1<b2b2662Clo>)
- Prrx1 (paired related homeobox 1): implicated via orthology, IEA based on PRRX1 (Hsa)
- Trappc10 (trafficking protein particle complex 10): implicated, TAS (Trappc10<b2b2416Clo>)
